Organism: Xenopus tropicalis
Source: Alliance of Genome Resources disease annotations
Evidence codes: IEA electronic annotation

Associated genes (1):
- greb1l (GREB1 like retinoic acid receptor coactivator): implicated via orthology, IEA based on GREB1L (Hsa)

Disease: autosomal dominant nonsyndromic deafness 80
An autosomal dominant nonsyndromic deafness characterized by congenital deafness associated with absent or malformed cochleae and eighth cranial nerves that has material basis in heterozygous mutation in the GREB1L gene on chromosome 18q11.
Identifier: DOID:0070602
Synonyms: autosomal dominant deafness 80; DFNA80; HEARING LOSS, AUTOSOMAL DOMINANT 80
Parent terms: is a autosomal dominant nonsyndromic deafness
